# β-CCB

Organism: Homo sapiens
Source: Probes & Drugs

Targets (18):
- SMN1 (survival of motor neuron 1, telomeric): biochemical pActivity 4.65
- GABRA1 (gamma-aminobutyric acid type A receptor subunit alpha1): biochemical pActivity 7.54
- GABRA3 (gamma-aminobutyric acid type A receptor subunit alpha3): biochemical pActivity 7.54
- GABRB1 (gamma-aminobutyric acid type A receptor subunit beta1): biochemical pActivity 7.54
- CYP2C19 (cytochrome P450 family 2 subfamily C member 19): biochemical pActivity 5.3
- ALDH1A1 (aldehyde dehydrogenase 1 family member A1): biochemical pActivity 4.6
- HPGD (15-hydroxyprostaglandin dehydrogenase): biochemical pActivity 4.45
- GABRA2 (gamma-aminobutyric acid type A receptor subunit alpha2): biochemical pActivity 7.54
- FTL (ferritin light chain): biochemical pActivity 4.85
- MAPT (microtubule associated protein tau): biochemical pActivity 4.85
- GABRA4 (gamma-aminobutyric acid type A receptor subunit alpha4): biochemical pActivity 7.54
- RORC (RAR related orphan receptor C): biochemical pActivity 4.65
- CYP1A2 (cytochrome P450 family 1 subfamily A member 2): biochemical pActivity 6.8
- TSHR (thyroid stimulating hormone receptor): biochemical pActivity 4.4
- GABRG2 (gamma-aminobutyric acid type A receptor subunit gamma2): biochemical pActivity 7.54
- KDM4E (lysine demethylase 4E): biochemical pActivity 4.6
- CYP2C9 (cytochrome P450 family 2 subfamily C member 9): biochemical pActivity 5.1
- CYP3A4 (cytochrome P450 family 3 subfamily A member 4): biochemical pActivity 4.6
